cGMP transport
Bos taurus, Gene Ontology annotations

The directed movement of cyclic GMP (cGMP), into, out of or within a cell.

Identifier: GO:0070731
Synonyms: cyclic GMP transport
Parent terms: is a guanine nucleotide transport; is a purine ribonucleotide transport; is a cyclic nucleotide transport
Aspect: biological process
Evidence codes: IEA electronic annotation

Genes annotated directly (1):
- ABCC5 (ATP binding cassette subfamily C member 5): involved in, IEA
